Relations of Homo sapiens GTPBP2 in MSigDB transcription factor motif sets, through Pathway Commons

GTPBP2 has its expression controlled by BACH1; FOXO4; HLF; JUN; LEF1; MAZ; MSX1; OR5I1; REPIN1; SP1; SREBF1; STAT5A.